Organism: Rattus norvegicus
Source: Gene Ontology annotations
Aspect: molecular function
Evidence codes: IDA direct assay; IEA electronic annotation

Genes annotated directly (1):
- Gphn (gephyrin): enables, IDA PMID:23163752; IEA

GO term: molybdopterin adenylyltransferase activity
Catalysis of the reaction ATP + molybdopterin = diphosphate + adenylyl-molybdopterin.
Identifier: GO:0061598
Parent terms: is a adenylyltransferase activity
